Organism: Homo sapiens
Source: miEAA, GO Annotations indirect mature

microRNAs (114):
hsa-miR-10b-5p, hsa-miR-1225-3p, hsa-miR-1227-3p, hsa-miR-122b-5p, hsa-miR-1233-3p, hsa-miR-124-3p, hsa-miR-1252-3p, hsa-miR-125a-5p, hsa-miR-1270, hsa-miR-1304-3p, hsa-miR-16-5p, hsa-miR-1827, hsa-miR-183-5p, hsa-miR-186-5p, hsa-miR-1910-3p, hsa-miR-20b-3p, hsa-miR-2114-5p, hsa-miR-219a-2-3p, hsa-miR-219b-3p, hsa-miR-222-3p, hsa-miR-23a-5p, hsa-miR-23b-5p, hsa-miR-2467-3p, hsa-miR-2682-3p, hsa-miR-302f,
hsa-miR-3120-3p, hsa-miR-3149, hsa-miR-3167, hsa-miR-3190-5p, hsa-miR-320b, hsa-miR-324-5p, hsa-miR-3611, hsa-miR-3612, hsa-miR-3646, hsa-miR-3664-3p, hsa-miR-3681-5p, hsa-miR-3714, hsa-miR-377-5p, hsa-miR-3910, hsa-miR-3926, hsa-miR-3940-3p, hsa-miR-3940-5p, hsa-miR-3975, hsa-miR-4252, hsa-miR-4257, hsa-miR-4261, hsa-miR-4421, hsa-miR-4460, hsa-miR-4496, hsa-miR-4507,
hsa-miR-455-3p, hsa-miR-4649-3p, hsa-miR-4683, hsa-miR-4695-5p, hsa-miR-4717-5p, hsa-miR-4722-5p, hsa-miR-4727-3p, hsa-miR-4753-5p, hsa-miR-4768-3p, hsa-miR-4772-3p, hsa-miR-4793-3p, hsa-miR-484, hsa-miR-5001-3p, hsa-miR-506-3p, hsa-miR-506-5p, hsa-miR-508-5p, hsa-miR-5089-5p, hsa-miR-510-5p, hsa-miR-512-5p, hsa-miR-513b-3p, hsa-miR-545-3p, hsa-miR-548s, hsa-miR-5588-3p, hsa-miR-5699-3p, hsa-miR-577,
hsa-miR-6077, hsa-miR-6079, hsa-miR-6086, hsa-miR-615-3p, hsa-miR-620, hsa-miR-635, hsa-miR-6499-3p, hsa-miR-650, hsa-miR-6511a-5p, hsa-miR-6512-3p, hsa-miR-6516-5p, hsa-miR-665, hsa-miR-6720-5p, hsa-miR-6746-5p, hsa-miR-6748-3p, hsa-miR-6768-3p, hsa-miR-6771-5p, hsa-miR-6774-5p, hsa-miR-6781-3p, hsa-miR-6807-5p, hsa-miR-6808-5p, hsa-miR-6839-3p, hsa-miR-6840-3p, hsa-miR-6849-3p, hsa-miR-6849-5p,
hsa-miR-6889-3p, hsa-miR-6890-3p, hsa-miR-6893-5p, hsa-miR-7-5p, hsa-miR-766-3p, hsa-miR-7703, hsa-miR-7849-3p, hsa-miR-7977, hsa-miR-873-5p, hsa-miR-876-5p, hsa-miR-877-3p, hsa-miR-891a-3p, hsa-miR-940, hsa-miR-99b-5p

microRNA set: replication fork arrest (GO:0043111)
